Organism: Homo sapiens
Source: Alliance of Genome Resources disease annotations
Evidence codes: IAGP association of genotype and phenotype; IEA electronic annotation

Associated genes (2):
- RP2 (RP2 activator of ARL3 GTPase): implicated, IAGP | implicated via orthology, IEA based on Rp2 (Mmu), rp2 (Dre)
- ARL3 (ARF like GTPase 3): implicated via orthology, IEA based on Arl3 (Mmu)

Disease: retinitis pigmentosa 2
A retinitis pigmentosa that has material basis in mutation in the RP2 gene on chromosome Xp11.3.
Identifier: DOID:0110415
Synonyms: RP2; RP2-RELATED CONDITION; RP2-RELATED DISORDERS
Parent terms: is a X-linked monogenic disease; is a retinitis pigmentosa
